Organism: Sus scrofa
Source: Gene Ontology annotations
Aspect: biological process
Evidence codes: IBA biological aspect of ancestor; IEA electronic annotation

Genes annotated directly (1):
- EXPH5 (exophilin 5): involved in, IBA; IEA

Genes annotated directly: involved in, IEA (13):
- MICALL2 (MICAL like 2)
- RAB12 (RAB12, member RAS oncogene family)
- RAB15 (RAB15, member RAS oncogene family)
- RAB21 (RAB21, member RAS oncogene family)
- RAB30 (RAB30, member RAS oncogene family)
- RAB33A (RAB33A, member RAS oncogene family)
- RAB33B (RAB33B, member RAS oncogene family)
- RAB39A (RAB39A, member RAS oncogene family)
- RAB39B (RAB39B, member RAS oncogene family)
- RAB4A (RAB4A, member RAS oncogene family)
- RAB4B (RAB4B, member RAS oncogene family)
- RAB9A (RAB9A, member RAS oncogene family)
- RAB9B (RAB9B, member RAS oncogene family)

GO term: Rab protein signal transduction
An intracellular signaling cassette in which a small monomeric GTPase of the Rab subfamily relays a signal.
Identifier: GO:0032482
Parent terms: is a small GTPase-mediated signal transduction
